PMC2810142__F9
Homo sapiens, Harmonizome dataset PFOCR Pathway Figure Associations 2024

Network diagram of Sp1-interacting proteins (Pathway Figure Optical Character Recognition, )

Study: PMC2810142
Link: https://pfocr.wikipathways.org/figures/PMC2810142__F9.html
Set type: pathway
Association: protein-pathway associations extracted from figures in published literature
Measurement: association by literature curation

Genes (8):
- BRCA2 (BRCA2 DNA repair associated)
- CDK4 (cyclin dependent kinase 4)
- E2F1 (E2F transcription factor 1)
- RAD51 (RAD51 recombinase)
- RB1 (RB transcriptional corepressor 1)
- SKP2 (S-phase kinase associated protein 2)
- SP1 (Sp1 transcription factor)
- STAT3 (signal transducer and activator of transcription 3)
